# cell migration involved in gastrulation

Organism: Mus musculus
Source: miEAA, miRPathDB GO Biological process mature

microRNAs (2):
mmu-miR-133a-3p mmu-miR-133b-3p
